Organism: Sus scrofa
Source: Gene Ontology annotations
Aspect: molecular function
Evidence codes: IEA electronic annotation

Genes annotated directly (1):
- FIG4 (FIG4 phosphoinositide 5-phosphatase): enables, IEA

GO term: phosphatidylinositol-3,5-bisphosphate 5-phosphatase activity
Catalysis of the reaction: a 1,2-diacyl-sn-glycero-3-phospho-(1D-myo-inositol-3,5-bisphosphate) + H2O = a 1,2-diacyl-sn-glycero-3-phospho-(1D-myo-inositol-3-phosphate) + phosphate.
Identifier: GO:0043813
Synonyms: phosphatidylinositol 3,5-bisphosphate 5-phosphatase activity
Parent terms: is a phosphatidylinositol phosphate 5-phosphatase activity; is a phosphatidylinositol-3,5-bisphosphate phosphatase activity
